reelin-mediated signaling pathway
Macaca mulatta, Gene Ontology annotations

The series of molecular signals initiated by the binding of reelin (a secreted glycoprotein) to a receptor on the surface of a target cell, and ending with the regulation of a downstream cellular process, e.g. transcription.

Identifier: GO:0038026
Synonyms: reeler-mediated signaling pathway; reelin-mediated signal transduction pathway; reelin-mediated signalling pathway
Parent terms: is a cell surface receptor signaling pathway
Aspect: biological process
Evidence codes: IEA electronic annotation

Genes annotated directly (3):
- FYN (FYN proto-oncogene, Src family tyrosine kinase): involved in, IEA
- RELN (reelin): involved in, IEA
- PAFAH1B1 (platelet activating factor acetylhydrolase 1b regulatory subunit 1): involved in, IEA
